Organism: Canis lupus familiaris
Source: Gene Ontology annotations
Aspect: biological process
Evidence codes: IEA electronic annotation

Genes annotated directly (1):
- RAB27A (RAB27A, member RAS oncogene family): involved in, IEA

Further genes annotated to more specific terms (6):
RAB11A, STAM, STAM2, VPS37B, VPS37C, VPS4A

GO term: multivesicular body organization
A process that is carried out at the cellular level which results in the assembly, arrangement of constituent parts, or disassembly of a multivesicular body. A multivesicular body is a type of late endosome in which regions of the limiting endosomal membrane invaginate to form internal vesicles; membrane proteins that enter the internal vesicles are sequestered from the cytoplasm.
Identifier: GO:0036257
Synonyms: MVB organization
Parent terms: is a endosome organization
Child terms with annotated genes: multivesicular body assembly (6)
